Organism: Macaca mulatta
Source: Gene Ontology annotations
Aspect: cellular component
Further genes annotated only to more specific terms: 932
Evidence codes: IBA biological aspect of ancestor; IEA electronic annotation

Genes annotated directly (2):
- SPAST (spastin): located in, IEA | colocalizes with, IEA
- TUBB3 (tubulin beta 3 class III): is active in, IEA | located in, IEA

Genes annotated directly: located in, IEA (126):
A0A1D5QZ85 ALMS1 ANAPC7 APC APC2 ARL13B ATXN7 AURKA AURKB AXIN1 CAMSAP2 CAMSAP3 CCDC38 CCDC42 CCNA1 CCNB2 CDC42 CDC42EP4 CDCA8 CENPE CENPV CEP131 CEP20 CEP43 CFAP100
CFAP221 CFAP73 CHMP5 CIMIP2A CIMIP2B CIMIP2C CKAP2L CLASP1 CLIP1 CLIP2 CLNS1A CLRN1 CNTRL CUL3 DCTN1 DCTN6 DIAPH3 DNAI1 DNAJA1 DPYSL2 DST DTNBP1 DVL1 DYNLL1 DYNLL2
EML3 EML4 ENKD1 ENKUR FES GAN GAS2L3 GTF2F2 HDAC6 HMMR HOOK1 IFT43 INCENP KATNAL1 KATNB1 KIF18A KIF20B KIF2C KIF3B KIF5B KIF5C KIFAP3 KLHL4 KLHL5 KNCN
LOC707215 LOC710110 LYST MAP9 MAPRE1 MAPRE2 MAPRE3 MARK4 MFN2 MID1IP1 MTUS1 MTUS2 NAV2 NEIL2 NEK2 PCIF1 PKNOX2 PLK1 PPP1R42 PRC1 RANBP10 SARM1 SEPTIN2 SHTN1 SKA1
SLAIN2 SNX10 SPATA7 SPECC1L SPRY2 STRBP TAOK1 TEX35 THAP6 TPX2 TTBK1 TTBK2 TTLL6 TUBA1A TUBA1B TUBA3E TUBA4A TUBA8 TUBB TUBB1 TUBB2B TUBB4A TUBD1 TUBE1 TUBGCP6
VPS41

Genes annotated directly: is active in, IBA (32):
SEPTIN14, TBC1D10B, MAST2, KIFC3, ARL2, MAP2, BEND5, FMN2, AGBL3, ARL3, A0A1D5RCW3, TBCA, SEPTIN4, FMN1, WASL, NAV1, MAST1, AGBL2, AGBL1, A0A5F8AR36, AGTPBP1, SEPTIN10, MASTL, SEPTIN8, GTSE1,
LRRIQ1, SEPTIN3, SEPTIN7, AGBL5, MAST3, SEPTIN5, MAST4

Genes annotated directly: located in, IEA | is active in, IBA (7):
- BMERB1 (bMERB domain containing 1)
- MAP7
- MAP7D2 (MAP7 domain containing 2)
- RASSF1 (Ras association domain family member 1)
- SEPTIN9 (septin 9)
- SPAG6 (sperm associated antigen 6)
- TEKT3 (tektin 3)

Genes annotated directly: is active in, IBA | located in, IEA (14):
- PAFAH1B1 (platelet activating factor acetylhydrolase 1b regulatory subunit 1)
- SEPTIN12 (septin 12)
- TEKT1 (tektin 1)
- TEKT2 (tektin 2)
- TEKT4 (tektin 4)
- CCSER2 (coiled-coil serine rich protein 2)
- MAP7D3 (MAP7 domain containing 3)
- CKAP2
- PSRC1 (proline and serine rich coiled-coil 1)
- TTLL8 (tubulin tyrosine ligase like 8)
- MAP7D1 (MAP7 domain containing 1)
- TTLL3 (tubulin tyrosine ligase like 3)
- MAP4
- TEKT5 (tektin 5)

Genes annotated directly: colocalizes with, IEA (4):
- ADCY10 (adenylate cyclase 10)
- FER (FER tyrosine kinase)
- EML1 (EMAP like 1)
- CLIC4 (chloride intracellular channel 4)

GO term: microtubule cytoskeleton
The part of the cytoskeleton (the internal framework of a cell) composed of microtubules and associated proteins.
Identifier: GO:0015630
Parent terms: is a cytoskeleton
Child terms with annotated genes: manchette (16); microtubule organizing center (705); spindle (351); microtubule (306); microtubule associated complex (130); cortical microtubule cytoskeleton (4)
